Organism: Homo sapiens
Source: Probes & Drugs

Targets (6):
- NQO2 (N-ribosyldihydronicotinamide:quinone dehydrogenase 2): inhibitor; biochemical pActivity 6.62
- ACVR1B (activin A receptor type 1B): inhibitor; biochemical pActivity 6.48
- RIPK2 (receptor interacting serine/threonine kinase 2): inhibitor; biochemical pActivity 5.97
- TESK2 (testis associated actin remodelling kinase 2): inhibitor; biochemical pActivity 5.8
- TGFBR2 (transforming growth factor beta receptor 2): inhibitor; biochemical pActivity 5.91
- TGFBR1 (transforming growth factor beta receptor 1): inhibitor; biochemical pActivity 7.29

Compound: GW776245A
